Gene set: H4K91ac_H1 (part 2 of 2)
Species: Homo sapiens
Database: Harmonizome dataset Roadmap Epigenomics Histone Modification Site Profiles
Set type: histone modification site profile
Association: gene-histone modification site profile associations by modification of histone near gene in cell or tissue
Measurement: histone DNA-binding by ChIP-seq

Genes, continued:
FLVCR1, CATSPERG, PARP4, ARHGEF11, CALU, NUP85, WDR53, SAMD10, MIR3155B, EIF4G2, PAWR, FLAD1, SCYL3, YY1AP1, RPS19BP1, PNN, MIR497, CCN1, MOV10, SNRPD2, H2BC21, CASP7, SCN8A, CPNE1, EPB41L4B,
ECH1, CIPC, ATP5F1B, CBX5, LTAP1, RBMS1, GTPBP8, ORMDL2, LARP4, DUS4L, SPG7, GAL3ST3, MZF1, ACSF2, ZNF573, CYBRD1, JAM2, ACBD5, TEAD2, TIRAP, DCP1B, HACL1, PNPLA6, SLC25A17, PRDM10,
CSTF2T, TMEM248, MYO6, CXCL3, ADCY6, LOC283440, MRPL2, TUBA1A, KRT8P41, EPCIP-AS1, VEZF1, CYCS, YTHDC1, PRDM10-DT, PGRMC1, AKAP10, HARBI1, CDIN1, CEMP1, NCK1, STAM2, ACYP2, IL4I1, SMAD1, COG1,
RBMXL1, CEP170, CTSA, PALM3, ZNF740, S1PR3, SHTN1, SLC49A4, CDK3, WTAP, TMEM88, MTFR1L, MITD1, MRPL22, FSCN1, UQCRC1, TFRC, FAM167A, UNC13A, MRRF, FLJ30679, NAP1L1, DRC9, SELENOF, YJU2,
TCEANC2, USP44, ZNF565, MRPL58, PYCR1, ANXA6, RBM48, ZNF785, RPL6, MMACHC, SLC2A4, UHRF1, EDEM2, MIR371A, TMUB1, IKZF4, BPTF, TMEM126B, MIR933, TNKS2, ADAMTS6, COQ8B, IST1, MIR4274, HOMER3,
MMAB, PALS1, GATD3, PIF1, TP53BP2, VPS9D1, ALG1, LOC440700, NPC1L1, FBXO17, MAPKAPK5, SDHC, C15orf40, PPAN-P2RY11, CCDC71L, GFPT1, MIR4727, HSD11B1L, NEDD8, CENPO, DDX55, RAPGEF5, KYAT3, PTAR1, ERCC6L2,
KITLG, ZMYM4, MST1R, PKN3, EED, FAM178B, CES2, GART, HASPIN, GINS3, TBC1D31, DCAF10, TTC23L, SDHD, BRMS1L, RNMT, EAF1, FANCC, IGF2BP1, CLASP1, LEFTY1, ATAD2B, SNRPC, OSGEP, PUS7,
IMPACT, PREP, ZBTB25, FHIT, SMG6, CYB5R2, PCMTD1, CASKIN2, ANAPC13, CCNI, METTL6, ST20, TOM1L1, UBR5, ZNF627, FDX2, DUSP7, ALKBH4, EIF3E, CCNF, SPECC1, RPL36AL, GEMIN4, LOC100129518, FBXL17,
COPS7A, DLAT, RPL4, HSPE1, DOLPP1, CSK, AARSD1, ALG9, SUGP1, ESD, NCOA3, MYH10, RNU4ATAC, MUTYH, RGS19, DDX20, TRUB2, FAM3D, SHARPIN, MTCL3, NEFL, IFT88, TRPC1, FAAP100, RGS5,
MASTL, ZNF300, EXOSC10, RPL13AP5, DAB1, TMED4, ICE2, PLXDC2, LRRCC1, SOWAHD, TOP3A, ME3, LOC100507250, EFNA4, MYBL1, TSEN15, FOXG1, MIR3183, ARL4D, SUPT6H, CNTLN, OPA1, SFXN4, BRI3BP, TRIM35,
SPAG5-AS1, RRS1, CENPL, ARSJ, FMC1, LANCL2, SPECC1L, COQ4, SLC26A2, FEM1C, ZFP36L1, EMC1, ZNF345, PTN, YPEL4, MIR129-1, ACAP3, ARL4A, ST20-MTHFS, CYFIP1, DIP2A, MIR4486, PDXP, ASPRV1, CDCA5,
C1orf216, COG8, SNORD46, AURKB, KIF16B, ZNF391, C16orf96, PAQR9, RTRAF, KANK1, CSNK1G3, CRABP2, IKBKE, ASCC1, COX11, WDR89, SAFB, POU2F2, AKR1B1, TMEM120B, CPT1C, MIR3913-1, UTP18, ZNF384, LRRTM4,
NFXL1, CDK5RAP2, MIGA2, MIR1182, ATP5MJ, MRTO4, NOL8, REV3L, OSBPL10, SNORA24, AP3B2, CHKB-CPT1B, TRMO, COX4I2, IFNLR1, GGPS1, TBKBP1, CYB5B, EEF1A2, DDX47, DAP3, TMEM125, ZNF660, CASC2, PGM2,
LOC100270746, SRSF5, IFT70A, RNLS, MIR4291, TBX6, ACAD9, HEATR1, LPIN1, LINC00612, ZNF614, KIF9, UFSP2, KISS1, CAMK2D, SNRPB2, DRAM2, MYLIP, MTPAP, ANKRD12, FAM234A, ABRACL, PRMT7, HIRA, SMARCAD1,
UPF2, NUP93, CLDN7, CYTH4, SNRPD1, KXD1, CEP44, PHF5A, QTRT2, TRMT10A, KMT2E, LOC100133315, THEM4, FLT1, ANLN, OPN3, SEC31A, FECH, MRPS35, ZNF74, CLPS, M6PR, CEP170B, NDUFB10, ATP6V1A,
SEC63, CMTM6, LOC100505666, EXO1, DUSP11, TNFAIP8, MRPL30, CHST11, PRMT9, LGR4, CC2D1B, SETD5, NDC1, MRPS33, PHC3, UFC1, C6orf52, CCDC43, TNRC6B, RPL7A, SPIB, CHMP1B, DCAF11, RSBN1L, SEC61B,
EIF3A, CCS, NDNF, OTULIN, PRDX5, RHBDD3, CIAPIN1, GDAP1, QKI, BIRC2, VPS25, CADM1, SRPK1, DPYS, TPRN, FOXN2, STAR, FBXO7, FAHD1, PRKACB, LOC81691, ST7-OT4, OGT, ITPKC, HMBOX1,
RPA1, CCT4, CD2AP, NDUFB1, FGF4, TRIL, HMGA2, POLE4, MPHOSPH10, RPL10, C1RL, NUDT15, PPP1R3D, PARS2, OCIAD2, NOL10, TUBB4A, ANKRD13C-DT, RPS27L, RAB11FIP2, LONP1, SLC35E1, UBB, TRIM59, KCTD13,
MROH8, CEP76, CEND1, COG5, SNX6, ZC3H6, CNMD, SNHG1, SPATA31G1, KIF1B, UQCRC2, TARS1, CYB561A3, JMJD7, DYNC1LI1, MRPL15, FTSJ3, CATSPER2P1, MAT2A, MED8, TNC, KAT2A, NDUFS5, DGCR2, RPLP0,
MRM3, PDE3B, PIP4P1, SARAF, ANXA5, DYNLT5, TMED10, VPS35L, ANAPC16, TIMM9, EPB41L4A-AS1, FNTA, MRPL18, ZBED5, TMEM80, HDDC2, KSR2, WDR74, KIF12, NCOA2, H2BC26, FANCD2, EMC9, SNRNP70, HS2ST1,
COL25A1, CRKL, DMAC2L, MDM4, SLC4A3, LOC150776, ARL1, RNF186, PSMB1, SRP72, WFDC1, SUPT16H, FANCL, ZNF860, INCA1, CCNT1, DCUN1D3, VASH1, EPS8, PLEKHA3, CCNL2, PSMD9, RFPL3, ALG3, NDUFS4,
ENTREP3, EHBP1L1, HMGCR, CYTH2, GABPB2, ZNF93, PRKRIP1, ALDH3B1, PSPC1, KLHL18, ANO6, NINL, TRAF6, CLEC6A, MAL2, CLMB, PGAM2, SLC17A9, NIPSNAP3A, ZNF853, ERCC3, CFAP68, SSC4D, UBE2E1, GOLGA4,
PDE6B, SDHAF2, LYN, GRK3, COX18, ZNHIT1, SPATA13, CLRN1, PCNP, ZRANB2, MAN2A1, RHEB, EWSR1, SACK1E, PPT1, CLTC, LOC100505622, CCSER2, PPM1G, LAMTOR4, MIR3907, TESK1, LETMD1, SNRPD3, RLN3,
EDRF1, TPM2, RCOR3, CKAP2L, PPP3CA-DT, SNRPE, PRMT1, ZNF331, IREB2, TMEM179B, LENG8, GPR152, BCL2L2-PABPN1, PALD1, RPRD1B, LOC100131691, PLK1, COX7A2, CARNMT1, TINF2, CRPPA, RNF34, BCR, LCLAT1, CDC42EP4,
IFT74, FAM171B, TP53, TPK1, PKP3, SCAMP4, TENM4, PRMT5, WFDC2, CHST9, ZFAND5, MTREX, ZMYND12, DCTN1, ZSWIM3, HMMR, KDF1, DIPK2A, CEP83, SNORD83B, ITPR2, TRAF3IP2-AS1, MICU3, LOC100289495, RNF223,
STRN4, MEX3C, MIR3661, COX5B, GEMIN8P4, CPXM1, PCM1, LYSMD3, TEC, C2orf69, SLC14A1, NPTN, ORC1, FKBP1B, ZSWIM4, DLD, ZFP36, DNAJB1, HSPA12A, AARS1, TRPC4AP, NAE1, TANGO2, SBNO2, MTERF1,
HEXA-AS1, RAD1, TBL2, PHOX2A, PHKB, DDHD2, EME1, FAM201A, DNAJB2, TMEM61, FAM162A, WNK1, TXNL1, BBS10, PRDM15, ARAP1, CKAP5, SERINC1, SZT2, GAS5, MIR718, UBAC2, RELA, MFSD11, KCNJ9,
RASSF9, MIR96, QTMAN, NPC1, ATG101, STYXL2, CST2, XPNPEP3, FBXO33, SLC11A2, H1-0, MPPED2, RPS12, BCL2L13, HAX1, PA2G4, SREK1, NINJ1, BCL2L14, ACER3, TTC17, CEBPE, ZNF876P, GDPD1, LOC100134868,
SENP7, TIA1, PHGR1, ITGA5, LOC100192426, ZFP91-CNTF, PSMB8, ISY1-RAB43, DTD2, LOC648987, RHPN1, KRTAP12-4, REC8, HNRNPDL, FBXO46, PEAK1, PDCL3, UPF3A, ARPC4, FUNDC1, HNRNPAB, PIGO, HACD3, CKS2, CSTF1,
GAB1, SRPRA, GNL3L, MPV17L2, MAD2L1BP, TEX10, CA5BP1, FN1, SCLY, FARS2, SCG3, NOC4L, WDR26, ISY1, CST9, BTG3, CBY1, DMWD, PHF7, NOL7, GLO1, TMPRSS12, THPO, PARP10, LOC728752,
TGFBRAP1, USP4, SH3RF1, ALG2, MYO9B, TMEM39A, TSEN34, NACC1, TIPRL, SORD, SLC39A10, FAM168A, GDPD2, PHIP, KBTBD6, SULT4A1, LOC284379, ZBTB6, TNFRSF11A, LINC00469, PAIP2, PDGFD, CLDN5, MIR3199-2, EMC4,
EMP2, ATP5MF-PTCD1, PRMT3, TRIAP1, ZNF846, TRIM33, EIF2S3, DDX43, GABPB1-IT1, EMC3, KHDC4, TMED1, CDK10, ZNF670-ZNF695, TPM1, IFNAR1, PARP8, VILL, PTGR1, GRB14, LEO1, KIT, SIKE1, ZNF485, CISD2,
KLK9, SAXO6, ANKS3, ZNF470, STAU2, STAM, RBM33, CYSRT1, ZNF2, PDCD4, WWTR1-AS1, BRD9, ACSM6, MORF4L1, ULBP1, WWP2, CGAS, AP5M1, PEX2, IMMP2L, PLEKHG3, HAUS4, KIF23, SLC9A8, ZNF706,
SPTB, LOC729970, ING2, C18orf63, NUP107, XPO4, TGDS, ATG16L1, MIR3199-1, PRKCQ, PVR, PEX1, TACC3, SCARNA2, GPRC5C, ZNF518A, TMEM39B, ZDHHC3, CENPP, C3orf38, CRAT, UBTD2, GIPR, H3C8, OGA,
LRWD1, PPP3CA, PRRC1, METAP1D, PEX13, HAGH, CTSC, ARF4, ZCCHC17, WNT10A, PFDN5, ACOT8, GPATCH4, RIN3, NXPH2, TGS1, LIAT1, MVK, ZFPL1, LOC646903, CELF1, TLCD3B, MGAT1, TMEM42, DLEU1,
POLR3K, RNPEPL1, MYBPH, MED28, CHMP3, ALDH3A1, MIR4309, HES4, KDM8, GPX4, SELENOI, CDC7, CSNK2A1, NOLC1, CASP3, STRBP, PTPMT1, EXOC8, CTNNA1, MTHFD1, ANKRD13D, NUDT3, GBA1LP, POLR1B, SMO,
NDUFS3, PPIL1, ZNF805, RSRP1, ME1, RSF1, GOLIM4, PHACTR4, MTCH1, CEP192, CCDC191, DBNDD2, PIP4K2A, GTF2E1, BDNF-AS, ZSWIM7, NAT16, ZNF276, TCF12, SNX30, MIR4520-2, UBE2C, CALHM2, RUNDC1, DNAJB8,
HPS5, GAS2L3, LRIG2, SPNS1, OR6X1, EIF2AK4, ZNF605, ERCC1, KIF20B, KCNN2, EFNA3, EEA1, CTCFL, NXPH3, PTBP1, CMTR1, EDC3, CMTM8, FGFR1, BTAF1, ANGPT4, SEC61A1, POGLUT1, PEX39, RPL12,
ZNF253, PPP3R1, C2orf42, ABCE1, MOCS3, SLAIN2, FAM216A, TNNC1, SCAF8, SNORA51, SDF2, MYEF2, HAS2, PRKRA, SLC30A7, RNF135, BRPF1, N4BP3, DCP1A, CEP85, TRIB3, CCNH, BET1L, UCHL5, ATP5MC1,
GOSR2, ZNF8, SLC31A1, DPY30, NCAPD2, ZMAT4, BLVRA, ANO8, SP3, DMRTA2, GPN3, SMAP1, H3C12, TPRKB, ESRP2, HCRTR1, GAA, CLN5, DEPDC1, FOXI2, DCAF15, TTC31, VMA22, UMPS, UGDH,
CCNJ, MME, GPR157, DMAP1, CCT5, ZG16, VIL1, ALDH9A1, MRPL4, YWHAQ, HACL2, STAG1, ASTE1, CYYR1, APIP, BAG4, TTYH1, MMD, ZNF621, WRNIP1, HYI, PARP3, CNNM4, APBB3, QARS,
PSME3, MCPH1, RALYL, ZDHHC17, RHBDF1, SLC16A13, RAD51C, LEPROTL1, DBT, COX10, VPS33A, KCTD20, RSRC2, SLC25A37, VPS13B, BMS1, ARTN, TTPAL, TIMM17A, ZMYM2, MUC12, SEPTIN6, UBXN1, RCE1, ODF4,
INF2, MTG1, ALDH16A1, CDPF1, ZFAND4, ATF7, TLE3, SEC61G, GRN, ZNF362, TIMM10B, DPPA2, SEPTIN11, NNT, RMP64, YWHAE, TEK, HNRNPU, XPO1, CCDC180, GDPD5, MPI, CAPZA1, CATSPERQ, RNF38,
PRPF38B, NECAP2, EXOC7, PDHA2, STRADA, SEPTIN10, KMT2A, NELFA, OSER1, RNF20, KHDRBS2, TERF2IP, SENP6, SP4, AKIRIN1, PI4KA, LARS1, PAEP, YIPF3, UBE2M, MTMR2, SLC25A33, UBE2Q1, LRRC10B, BRIX1,
SREK1IP1, MTA1, PAX1, H2AZ2, CRISPLD1, ZNF263, PLD5, DYM, UBL7, LRRFIP1, SLC12A8, CBX3, BLOC1S6, PAH, MAP1LC3B2, HADHB, ZNF583, FCER2, DSE, UBQLN4, WIPF1, UBR4, ICAM3, ZNF790, GALNT3,
PKIA, RAN, HSPA2, CHORDC1, ENAH, DCAF16, MBD5, RPL23, NDUFS6, SMG7-AS1, ABTB2, DUSP29, TMA16, MLH1, YBX1, ETNK1, FBN3, UBE2E2, CAMKV, FBXL18, CYP51A1, CAND1, KCNN3, MSX2P1, ZNF43,
ATR, CYB5R1, XPC, AKT1S1, COCH, C1orf21, CNOT4, FRAS1, GGA1, PRCC, FBXL19, CLPX, APOBEC3F, NME6, SLFN12, CPSF6, LIPT1, SNX22, RBBP5, IL12A, SUMO1P1, DNAJA3, PRIMPOL, BCL2L2, TMEM114,
PTCHD4, SMIM24, BTG4, MIER1, CDCA4, MTDH, TRIM32, PPP2R3C, WFDC9, LYRM1, TYK2, NKPD1, ZNF14, ENO3, FRMD6-AS1, FUT8, ZNF148, HTR6, LIN7A, VPS72, TMEM131L, EWSAT1, TIMM8B, ZC3H18, RRAS,
EMBP1, FOXJ3, ATE1, RPS6, FBXL22, FOXRED1, PPP2R5B, PPHLN1, ITPA, RICTOR, DNAJC13, AGO2, GPHA2, SLC22A8, VEZT, ZNF84, OSBPL7, EML4, RBM3, PDCD6IP, SNHG12, GJC1, SEZ6L2, PPIL4, INPP5J,
USP19, LOC100630918, HSPD1, BYSL, ALMS1, DHX30, ARFGEF1, EEF1AKMT2, PLGRKT, MYLK-AS1, DESI1, PRSS56, SMAGP, ADD2, PDAP1, LPAR2, EIF4EBP3, CCSAP, ACSM4, BCLAF1, ZBTB10, GNB2, NHLRC2, LRBA, SOX12,
IGF2BP2, TMC4, TPX2, ZNF143, SEC22C, RHPN1-AS1, EIF4B, ZSCAN22, NRROS, CHCHD4, TMEM161B, STK38, ZNF670, NECTIN2, HSPA9, LBP, MTARC1, SON, OGFOD1, CYP4X1, SNF8, EIF4A2, CSDE1, KMT5C, XYLB,
WASL, WDR49, ATP2C2, PFKM, SIAH1, NHEJ1, ARID3A, USP49, SEC14L1, ROBO4, HIGD2A, TUBGCP5, EIF3J, DUSP14, PAXBP1, ECI2, KCNMB4, MANSC1, NUP58, RAB2A, ST8SIA2, PRMT2, NDUFB2, AGPS, MSANTD2,
ZNF71, SNHG5, MIR346, HUS1B, C21orf91, RFNG, VPS35, NMD3, RO60, ITPRID2, SPEN-AS1, HEXB, GMEB1, CPN2, HLA-H, PPM1J, OR10A5, BORCS5, BTD, PCNX1, ST7L, CAPG, TMEM135, DCAF13, PPFIA1,
RFX5, NUDC, KLHDC2, SPTBN1, C10orf53, WTIP, CRELD1, INTS9, DYRK1A, KDM5A, SIGIRR, RPL13A, IGF1R, CLPTM1, SMG7, NUP210P1, SMYD4, TPR, NHLRC1, PIDD1, FLII, C11orf58, MMADHC, IGSF11, MIR4532,
LOC100507053, LDOC1, MAP3K5, CRTC1, SERBP1, C1GALT1, TULP3, NDUFS1, BIRC5, AADACL3, ZNF780B, CISD1, HNRNPA2B1, JMJD7-PLA2G4B, UBAC2-AS1, SLC10A4, GNPNAT1, MTTP, PYCARD, LOC100130691, NLRC3, GMNN, GMFB, ARMC8, GAL3ST4,
ABCA1, TLN1, TMEM178A, SPATA2, SIAH2, P2RX4, MT1X, RETSAT, TLE4, LRP6, NUDCD3, ETV3L, ZMYM5, SAMD1, LMAN1, EIF3L, SRCAP, MRFAP1, VWDE, GLMN, MACROD1, CACYBP, CDC42SE1, NQO1, CLSPN,
HAUS5, VPS28, TBCE, IER5, ZNF644, TIAL1, NEK11, SNX32, PAX6, TIPIN, IL1RAP, L2HGDH, CFAP57, RFK, CCDC38, RAB8B, ATP23, TFG, TBCK, ZNF787, ZNF516, RPP30, EEF1B2, EDN1, ZNF69,
CERK, DDI2, EVA1B, PLOD2, TRIM52, ATP6V1B1, SLC3A2, CAPRIN1, SEPTIN2, PRMT6, SRM, MIR423, GEMIN7, TBCA, RPRD2, PFN2, IDH2, FYRD1, RPL18, MSL1, SLX4, HDAC1, ATOH7, CDC6, WWC2,
CCAR1, MRPS11, NAXD, MRPS12, LATS1, NEO1, TCP1, NUP88, AP3M1, TK2, ACOX3, ATG16L2, GTPBP3, PIAS4, FAXC, TDP2, CPSF7, OCIAD1, MTMR9, ZC3HAV1L, STAMBPL1, ERCC8, EPHX3, ZNF598, ADH5,
TJAP1, DNAJC27-AS1, MCUB, PSME2, LOC100131655, GLUD1, IGFLR1, C9orf85, PACC1, USP53, LGALSL, SIDT2, PSMB4, HNRNPK, DIPK1A, PARP1, FMN1, GPBP1L1, ZBED4, RB1, RPS6KC1, CAPN9, ZBTB14, VSIR, ALKBH6,
TRIM47, RBL2, RAMAC, MTX3, SIX6, GTPBP4, ST8SIA1, MAVS, ZMPSTE24, SETD6, PTK2B, DHX36, OXSR1, MIR564, LYRM4, ZSCAN20, KLF6, SACK1H, MRPS16, NAA50, C16orf86, TMEM43, OPLAH, LOC100128398, CEL,
ZNF689, PPP4R3A, USHBP1, ELL2, DCAF12, LRRC34, MIR1914, MIR208A, LIMS1, C14orf119, RBM22, ANP32E, MIR3913-2, PPP4R2, SRGAP3, POGLUT3, FNBP1L, IFITM2, TCF3, AFF4, C1QC, CHRM4, NOTO, NAXE, DIS3L,
CCDC163, TNIP1, KIF2A, SERPINB8, CAGE1, THAP7-AS1, NPM2, ME2, EIF2AK2, FZD9, IGDCC3, NME1-NME2, ARID4A, ITGB2, MRPL19, USP42, RMRP, ZNF678, GLS2, PCDHB2, HTR3A, RMI1, DMTF1, DGKA, CISD3,
NUDT7, SCFD1, BCAS2, ZBTB35, CARMIL3, ANKRD13C, MRPL27, CCNT2, ZNF684, FAM20A, HIPK3, SUPV3L1, GLRX3, NUPR1, GNRH2, AFG2A, PPCS, NUDT22, RTL10, COPG1, VPS26A, SETMAR, BLOC1S4, NEK9, MRI1,
MTIF2, ADI1, LOC100506023, TAFA3, HINFP, SNORD28, SLC4A1AP, FANCF, RAD54B, CASP8AP2, GCM2, FOXF2, ARL6IP4
